# Lactosylceramide (d18:1/16:0)

Organism: Homo sapiens
Source: Harmonizome dataset HMDB Metabolites of Enzymes
Set type: metabolite
Association: protein-metabolite associations by manual literature curation
Measurement: association by literature curation

Genes (69):
- A4GALT (alpha 1,4-galactosyltransferase (P1PK blood group))
- ABCA7 (ATP binding cassette subfamily A member 7)
- ACER1 (alkaline ceramidase 1)
- ACER2 (alkaline ceramidase 2)
- ASAH1 (N-acylsphingosine amidohydrolase 1)
- ASAH2 (N-acylsphingosine amidohydrolase 2)
- ASAH2B (N-acylsphingosine amidohydrolase 2B)
- B3GALT5 (beta-1,3-galactosyltransferase 5)
- B3GNT5 (UDP-GlcNAc:betaGal beta-1,3-N-acetylglucosaminyltransferase 5)
- B4GALNT1 (beta-1,4-N-acetyl-galactosaminyltransferase 1)
- B4GALT6 (beta-1,4-galactosyltransferase 6)
- CD1A (CD1a molecule)
- CD1B (CD1b molecule)
- CD1C (CD1c molecule)
- CD1D (CD1d molecule)
- CD1E (CD1e molecule)
- CERS1 (ceramide synthase 1)
- CERS5 (ceramide synthase 5)
- CERT1 (ceramide transporter 1)
- CPTP (ceramide-1-phosphate transfer protein)
- ENPP7 (ectonucleotide pyrophosphatase/phosphodiesterase 7)
- GALC (galactosylceramidase)
- GBA1 (glucosylceramidase beta 1)
- GBA2 (glucosylceramidase beta 2)
- GBGT1 (globoside alpha-1,3-N-acetylgalactosaminyltransferase 1 (FORS blood group))
- GLA (galactosidase alpha)
- GLB1 (galactosidase beta 1)
- GLTP (glycolipid transfer protein)
- GLTPD2 (glycolipid transfer protein domain containing 2)
- GM2A (ganglioside GM2 activator)
- GPAA1 (glycosylphosphatidylinositol anchor attachment 1)
- HEXA (hexosaminidase subunit alpha)
- HEXB (hexosaminidase subunit beta)
- KLRB1 (killer cell lectin like receptor B1)
- LBP (lipopolysaccharide binding protein)
- LCT (lactase)
- NEU1 (neuraminidase 1)
- NEU2 (neuraminidase 2)
- NEU4 (neuraminidase 4)
- NPC2 (NPC intracellular cholesterol transporter 2)
- PIGA (phosphatidylinositol glycan anchor biosynthesis class A)
- PIGB (phosphatidylinositol glycan anchor biosynthesis class B)
- PIGC (phosphatidylinositol glycan anchor biosynthesis class C)
- PIGF (phosphatidylinositol glycan anchor biosynthesis class F)
- PIGG (phosphatidylinositol glycan anchor biosynthesis class G (EMM blood group))
- PIGH (phosphatidylinositol glycan anchor biosynthesis class H)
- PIGK (phosphatidylinositol glycan anchor biosynthesis class K)
- PIGL (phosphatidylinositol glycan anchor biosynthesis class L)
- PIGM (phosphatidylinositol glycan anchor biosynthesis class M)
- PIGN (phosphatidylinositol glycan anchor biosynthesis class N)
- PIGO (phosphatidylinositol glycan anchor biosynthesis class O)
- PIGP (phosphatidylinositol glycan anchor biosynthesis class P)
- PIGQ (phosphatidylinositol glycan anchor biosynthesis class Q)
- PIGS (phosphatidylinositol glycan anchor biosynthesis class S)
- PIGT (phosphatidylinositol glycan anchor biosynthesis class T)
- PIGU (phosphatidylinositol glycan anchor biosynthesis class U)
- PIGV (phosphatidylinositol glycan anchor biosynthesis class V)
- PIGW (phosphatidylinositol glycan anchor biosynthesis class W)
- PIGX (phosphatidylinositol glycan anchor biosynthesis class X)
- PIGY (phosphatidylinositol glycan anchor biosynthesis class Y)
- PIGZ (phosphatidylinositol glycan anchor biosynthesis class Z (Gwada blood group))
- PLEKHA8 (pleckstrin homology domain containing A8)
- PLEKHA8P1 (pleckstrin homology domain containing A8 pseudogene 1)
- SMPD1 (sphingomyelin phosphodiesterase 1)
- SMPD2 (sphingomyelin phosphodiesterase 2)
- SMPD3 (sphingomyelin phosphodiesterase 3)
- SMPD4 (sphingomyelin phosphodiesterase 4)
- ST3GAL5 (ST3 beta-galactoside alpha-2,3-sialyltransferase 5)
- UGCG (UDP-glucose ceramide glucosyltransferase)

Link: http://www.hmdb.ca/metabolites/HMDB06750
